# FSD1

Organism: Homo sapiens
Source: Enrichr library BioPlex 2017
Set type: proteins that physically interact with the named protein or belong to its complex
Resource: http://bioplex.hms.harvard.edu/

Genes (37):
- FTO (FTO alpha-ketoglutarate dependent dioxygenase)
- HDHD2 (haloacid dehalogenase like hydrolase domain containing 2)
- HMGCS1 (3-hydroxy-3-methylglutaryl-CoA synthase 1)
- CHAC2 (ChaC glutathione specific gamma-glutamylcyclotransferase 2)
- MCTS1 (MCTS1 re-initiation and release factor)
- PMVK (phosphomevalonate kinase)
- TES (testin LIM domain protein)
- PAK1 (p21 (RAC1) activated kinase 1)
- ARL2BP (ARF like GTPase 2 binding protein)
- VTA1 (vesicle trafficking 1)
- PRRC1 (proline rich coiled-coil 1)
- GNG5 (G protein subunit gamma 5)
- PLS1 (plastin 1)
- SERPINB1 (serpin family B member 1)
- CHRAC1 (chromatin accessibility complex subunit 1)
- UBE2D2 (ubiquitin conjugating enzyme E2 D2)
- PTPN11 (protein tyrosine phosphatase non-receptor type 11)
- SPECC1L (sperm antigen with calponin homology and coiled-coil domains 1 like)
- EFHD2 (EF-hand domain family member D2)
- ARPIN (actin related protein 2/3 complex inhibitor)
- EFHD1 (EF-hand domain family member D1)
- DENR (density regulated re-initiation and release factor)
- GAMT (guanidinoacetate N-methyltransferase)
- DDAH1 (dimethylarginine dimethylaminohydrolase 1)
- UBFD1 (ubiquitin family domain containing 1)
- MIB1 (MIB E3 ubiquitin protein ligase 1)
- CTH (cystathionine gamma-lyase)
- ARHGAP1 (Rho GTPase activating protein 1)
- EEPD1 (endonuclease/exonuclease/phosphatase family domain containing 1)
- SRC (SRC proto-oncogene, non-receptor tyrosine kinase)
- FAHD1 (FAH domain containing oxaloacetate decarboxylase 1)
- LZIC (leucine zipper and CTNNBIP1 domain containing)
- PAK2 (p21 (RAC1) activated kinase 2)
- BLVRB (biliverdin reductase B)
- UBLCP1 (ubiquitin like domain containing CTD phosphatase 1)
- AIDA (axin interactor, dorsalization associated)
- FBXO46 (F-box protein 46)
